# PMC2680672__F2

Organism: Homo sapiens
Source: Harmonizome dataset PFOCR Pathway Figure Associations 2024
Set type: pathway
Association: protein-pathway associations extracted from figures in published literature
Measurement: association by literature curation

Regulation mechanisms for Itch-mediated Th2 differentiation.TCR triggering plus CD28-mediated costimulation results in the activation of MEKK1-JNK signaling pathway, which induces the serine/threonine phosphorylation of Itch (Pathway Figure Optical Character Recognition, )

Genes (7):
C2, CD28, CD4, FYN, ITCH, JUNB, NDFIP1

Study: PMC2680672
Link: https://pfocr.wikipathways.org/figures/PMC2680672__F2.html
